# Removal of the Flap Intermediate from the C-strand

Organism: Homo sapiens
Source: Harmonizome dataset Reactome Pathways 2024
Set type: pathway
Association: protein-pathway associations from curated pathways
Measurement: association by literature curation

Genes (17):
ACD, DNA2, FEN1, PCNA, POLD1, POLD2, POLD3, POLD4, POT1, RPA1, RPA2, RPA3, TERF1, TERF2, TERF2IP, TINF2, WRN

Link: https://reactome.org/PathwayBrowser/#/R-HSA-174437
